Organism: Homo sapiens
Source: Harmonizome dataset Pathway Commons Protein-Protein Interactions
Set type: interacting protein
Association: protein-protein associations from low-throughput or high-throughput protein-protein interaction data
Measurement: association by data aggregation

Genes (14):
ACTR2, FRZB, MAPK1, MAPK15, MAPK3, MAPK6, MAPK7, MAPK8, NFE2, NRIP2, RPS15A, SIRT6, SS18L1, UBQLN4

Gene list: ELF5
E74-like factor 5 (ets domain transcription factor). The protein encoded by this gene is a member of an epithelium-specific subclass of the Ets transcritpion factor family. In addition to its role in regulating the later stages of terminal differentiation of keratinocytes, it appears to regulate a number of epithelium-specific genes found in tissues containing glandular epithelium such as salivary gland and prostate. It has very low affinity to DNA due to its negative regulatory domain at the amino terminus. Several alternatively spliced transcript variants encoding different isoforms have been described for this gene. [provided by RefSeq, Jul 2011] (NCBI Entrez Gene Database, 2001)
Link: http://www.ncbi.nlm.nih.gov/gene/2001
